Compound: 6-HYDROXY-5,7-DIMETHOXYFLAVONE
Species: Homo sapiens
Database: DGIdb

Targets (4):
- PDE4A (phosphodiesterase 4A): inhibitor; GuideToPharmacology
- PDE4B (phosphodiesterase 4B): inhibitor; GuideToPharmacology
- PDE4C (phosphodiesterase 4C): inhibitor; GuideToPharmacology
- PDE4D (phosphodiesterase 4D): inhibitor; GuideToPharmacology
